Organism: Homo sapiens
Source: Harmonizome dataset DisGeNET Gene-Disease Associations
Set type: disease
Association: gene-disease associations curated from genetic association studies
Measurement: genetic association by data aggregation from genome-wide association and other genetic association studies

Genes (9):
- WDFY3 (WD repeat and FYVE domain containing 3)
- CITED2 (Cbp/p300 interacting transactivator with ED-rich tail 2)
- NFATC1 (nuclear factor of activated T cells 1)
- GATA6 (GATA binding protein 6)
- ATRX (ATRX chromatin remodeler)
- BMP2 (bone morphogenetic protein 2)
- ZEB2 (zinc finger E-box binding homeobox 2)
- RAD21 (RAD21 cohesin complex component)
- GATA4 (GATA binding protein 4)

Set: Perimembranous Ventricular Septal Defect
A ventricular septal defect that is confluent with and involves the membranous septum and is bordered by an atrioventricular valve, not including the type 3 VSDs. (Human Phenotype Ontology, HP_0011682)
Link: https://www.disgenet.org/browser/0/1/0/C0344925
